Organism: Xenopus tropicalis
Source: Gene Ontology annotations
Aspect: biological process
Further genes annotated only to more specific terms: 878
Evidence codes: IEA electronic annotation

Genes annotated directly: acts upstream of or within, IEA (12):
- mtpap (mitochondrial poly(A) polymerase)
- xrn1 (5'-3' exoribonuclease 1)
- ncbp1 (nuclear cap binding protein subunit 1)
- rnaseh2a (ribonuclease H2 subunit A)
- rexo2 (RNA exonuclease 2)
- LOC116407705 (translin-like)
- tut1 (terminal uridylyl transferase 1, U6 snRNA-specific)
- tut4 (terminal uridylyl transferase 4)
- tsn (translin)
- tut7 (terminal uridylyl transferase 7)
- srrt (serrate, RNA effector molecule)
- tent2 (terminal nucleotidyltransferase 2)

GO term: RNA metabolic process
The cellular chemical reactions and pathways involving RNA, ribonucleic acid, one of the two main type of nucleic acid, consisting of a long, unbranched macromolecule formed from ribonucleotides joined in 3',5'-phosphodiester linkage.
Identifier: GO:0016070
Synonyms: RNA metabolism
Parent terms: is a nucleic acid metabolic process
Child terms with annotated genes: mitochondrial RNA metabolic process (25); tRNA metabolic process (164); RNA catabolic process (94); RNA modification (125); miRNA metabolic process (1); mRNA metabolic process (320); rRNA metabolic process (161); snRNA metabolic process (41); sno(s)RNA metabolic process (12); RNA biosynthetic process (765); RNA repair (1); antisense RNA metabolic process (1); RNA decapping (11)
